TG(22:0/22:4(7Z,10Z,13Z,16Z)/22:5(4Z,7Z,10Z,13Z,16Z))
Homo sapiens, Harmonizome dataset HMDB Metabolites of Enzymes

Link: http://www.hmdb.ca/metabolites/HMDB46798
Set type: metabolite
Association: protein-metabolite associations by manual literature curation
Measurement: association by literature curation

Genes (34):
- LIPC (lipase C, hepatic type)
- SLC27A1 (solute carrier family 27 member 1)
- APOC3 (apolipoprotein C3)
- CD36 (CD36 molecule (CD36 blood group))
- LIPA (lipase A, lysosomal acid type)
- LIPE (lipase E, hormone sensitive type)
- APOA5 (apolipoprotein A5)
- PNLIPRP1 (pancreatic lipase related protein 1)
- P4HB (prolyl 4-hydroxylase subunit beta)
- CEL (carboxyl ester lipase)
- APOA1 (apolipoprotein A1)
- PLB1 (phospholipase B1)
- LPL (lipoprotein lipase)
- MGLL (monoglyceride lipase)
- CPT1B (carnitine palmitoyltransferase 1B)
- PNPLA4 (patatin like domain 4, phospholipase and triacylglycerol lipase)
- APOB (apolipoprotein B)
- DGAT1 (diacylglycerol O-acyltransferase 1)
- MOGAT2 (monoacylglycerol O-acyltransferase 2)
- PNLIPRP2 (pancreatic lipase related protein 2 (gene/pseudogene))
- LIPF (lipase F, gastric type)
- PNLIP (pancreatic lipase)
- CPT2 (carnitine palmitoyltransferase 2)
- CPT1A (carnitine palmitoyltransferase 1A)
- APOA4 (apolipoprotein A4)
- DGAT2 (diacylglycerol O-acyltransferase 2)
- CES1 (carboxylesterase 1)
- MOGAT1 (monoacylglycerol O-acyltransferase 1)
- PNPLA3 (patatin like domain 3, 1-acylglycerol-3-phosphate O-acyltransferase)
- MOGAT3 (monoacylglycerol O-acyltransferase 3)
- MTTP (microsomal triglyceride transfer protein)
- LIPG (lipase G, endothelial type)
- CETP (cholesteryl ester transfer protein)
- APOE (apolipoprotein E)
